GATA2 (GATA binding protein 2)
Homo sapiens, ChEA3 tissue library, adipose

Content: genes co-expressed with the factor in samples of this tissue

Co-expressed genes (300):
UNK, DUSP7, CLK3, FTH1P2, ZNF653, HES4, PDZK1IP1, RAC1P2, USHBP1, SP6, MUTYH, UBE2HP1, SIPA1, EPHA1, TCAP, ACTR5, KRT8P15, CTDSP1, ITGB4, DLL1, AC012512.1, ABHD17AP4, RP5-837J1.1, CTC-329H14.1, ENPP7P9,
RP11-288G3.3, GLRX3P2, TOX4P1, RP11-608O8.2, SHLD2P2, CHD7, BSN, NXF3, RP11-134E15.2, BCS1L, TMC1, RP11-490H24.5, AC004980.7, MOV10L1, RP11-889L3.1, SOX13, RSU1P1, TSSK6, ESYT3, RBBP4P1, NRARP, RAG1, IP6K1, REXO1, ZNF202,
PHAF1, DNAJB5P1, OTOGL, CATSPERH, CALM2P2, PHF12, WFDC11, CRTC3, MAP3K3, CTSV, RP11-212P7.1, RP11-468E2.2, MROH8, CGAS, POLB, HOXA3, GLUD2, SPATA31C1, TAOK2, TTC13, SUPT16HP1, RP11-411B6.6, RANBP10, ZNF14, CCN3,
UBE2Q2P16, DEDD, NLRP12, TBX2, KCTD6, LRRC10B, SH2D3C, RALGPS1, CST7, JUP, GALNT18, VPS37C, RASIP1, GCNT2, ARAP3, PCDH12, MANSC1, RNF44, SNHG33, EWSR1, PKN3, SPI1, AMIGO1, INTS6L, DNAJB6,
USP20, PITPNM2, RP11-69H7.2, ZNF689, CARD10, PRKRIP1, EGFL7, MAP3K11, NPIPA7, FAM229B, DNAJB12, TINF2, TSPAN7, SMTN, KANK3, NEDD4L, TMEM216, SPDYE6, PDGFB, ID1, FAM86B3P, CUL3, GAS2L1, PTP4A3, HEMGN,
MBD6, ANAPC2, SEPTIN4, RMND5B, WASH6P, ZXDC, NDC80, PRKD2, CBFA2T3, GIT1, FKBP9P1, SLC7A4, LIMS2, AGER, N4BP3, UIMC1, RFLNB, DAB2IP, GJA4, DTX1, SRSF2, LAT, ULK1, CRIP2, ZNF77,
ZNF324, PLA2G4E, CCM2L, MIGA2, KMT5A, AC113404.1, CMIP, ACE, PRX, ZNF646, TMEM273, PCDH1, JAG2, AC255361.1, CRIP3, PEX14, SNAPC2, TRADD, DYSF, CPSF7, PCDH19, PACSIN2, DUSP28, DCHS1, SPNS2,
MED23, RAPGEF3, ITPKB, HOXD8, NR3C2, DGKZ, MAP4K2, ITGA2B, TRIM3, MEPCE, ADCY4, HSPA12B, HIP1R, TMC2, GNAI2, DCAF15, CTD-3092A11.1, SF1, RHBDF2, MCF2L, GSK3A, PDE9A, SYT2, ADGRG1, ARHGEF1,
LSM5, GRK2, ATOH8, PALD1, EXOC3L4, CASZ1, BRD8, IQSEC2, SLCO3A1, TINAGL1, TMEM130, ADAMTSL2, TIE1, FZD3, SIRPB2, SCARF1, TOX3, GRAMD4, TBKBP1, ADAM15, CYBC1, MINK1, GIGYF1, BCAM, SHANK3,
HIC1, KIF26A, PARP11, TPPP3, C2orf42, NOTCH3, PLCG1, GRK4, TLE3, CTD-2135J3.4, SEMA3F, EMID1, FBRS, MYO15B, SPEF1, RP11-666O2.5, EFNB2, MAPK8IP3, TFEB, ROBO4, SMAD7, TUBB8, SPRYD3, RPL7L1P12, HSD3BP5,
ABI3, SERBP1P3, CASKIN2, TINAG, RP11-253I19.4, DGCR5, PON1, PRPF40B, FOXJ1, MAP7D1, ZFYVE21, ANKRD44, NUTF2P6, RP1-4G17.5, SNRPGP8, RP11-643G16.3, CLK2, SOX18, VDAC2P2, RAB6C, PKLR, AC004854.5, HDAC5, RNF5P1, ENTR1P2,
CLDN5, COX5BP1, LTBP4, RP11-30M20.1, AVPR2, RP11-265G8.3, VTI1BP1, GID4, YWHABP1, RP11-379K17.5, RPL29P24, TMEM198B, LAMA5, NPM1P52, SUCLA2P3, RPL12P21, AC079305.5, CYCSP48, HLA-F, PA2G4P2, RP11-343B5.1, RPSAP23, AC016716.1, RP11-272G22.2, RPL36AP6
